# inner ear receptor cell differentiation

Organism: Homo sapiens
Source: Harmonizome dataset GO Biological Process Annotations 2025
Set type: biological process
Association: gene-biological process associations from curated gene annotations
Measurement: association by literature curation

The process in which relatively unspecialized cells, acquire specialized structural and/or functional features of inner ear receptor cells. Inner ear receptor cells are mechanorecptors found in the inner ear responsible for transducing signals involved in balance and sensory perception of sound. (Gene Ontology, GO_0060113)

Genes (7):
- ADGRV1 (adhesion G protein-coupled receptor V1)
- GRXCR1 (glutaredoxin and cysteine rich domain containing 1)
- MYO6 (myosin VI)
- PDZD7 (PDZ domain containing 7)
- USH1C (USH1 protein network component harmonin)
- USH2A (usherin)
- WHRN (whirlin)

Link: http://amigo.geneontology.org/amigo/term/GO:0060113
